Organism: Gallus gallus
Source: Gene Ontology annotations
Aspect: biological process
Evidence codes: IEA electronic annotation

Genes annotated directly: involved in, IEA (4):
CDC50A ATP11A ATP8A1 ATP8B1

GO term: aminophospholipid translocation
The movement of an aminophospholipid molecule from one leaflet of a membrane bilayer to the opposite leaflet.
Identifier: GO:0140331
Parent terms: is a aminophospholipid transport; is a phospholipid translocation
